Organism: Homo sapiens
Source: miEAA, miRWalk GO mature

microRNAs (54):
- hsa-let-7a-5p
- hsa-let-7b-5p
- hsa-let-7c-5p
- hsa-let-7e-5p
- hsa-miR-1-3p
- hsa-miR-101-3p
- hsa-miR-106b-5p
- hsa-miR-10a-5p
- hsa-miR-10b-5p
- hsa-miR-124-3p
- hsa-miR-125b-2-3p
- hsa-miR-125b-5p
- hsa-miR-128-3p
- hsa-miR-1303
- hsa-miR-138-5p
- hsa-miR-146a-5p
- hsa-miR-149-5p
- hsa-miR-155-5p
- hsa-miR-17-5p
- hsa-miR-181a-5p
- hsa-miR-181b-5p
- hsa-miR-183-5p
- hsa-miR-186-5p
- hsa-miR-191-5p
- hsa-miR-193b-3p
- hsa-miR-196a-5p
- hsa-miR-19a-3p
- hsa-miR-200c-3p
- hsa-miR-21-5p
- hsa-miR-221-3p
- hsa-miR-29a-3p
- hsa-miR-29c-3p
- hsa-miR-29c-5p
- hsa-miR-30c-2-3p
- hsa-miR-30c-5p
- hsa-miR-320a-3p
- hsa-miR-324-3p
- hsa-miR-346
- hsa-miR-34a-5p
- hsa-miR-361-5p
- hsa-miR-365a-3p
- hsa-miR-375-3p
- hsa-miR-424-3p
- hsa-miR-484
- hsa-miR-615-3p
- hsa-miR-660-5p
- hsa-miR-7-1-3p
- hsa-miR-7-5p
- hsa-miR-744-5p
- hsa-miR-877-3p
- hsa-miR-877-5p
- hsa-miR-93-3p
- hsa-miR-93-5p
- hsa-miR-96-5p

microRNA set: GO0016574 histone ubiquitination
